Organism: Candida albicans SC5314
Source: Gene Ontology annotations
Aspect: biological process
Evidence codes: IBA biological aspect of ancestor; IEA electronic annotation; IMP mutant phenotype

Genes annotated directly (2):
- RAD52 (recombinase): acts upstream of or within, IMP PMID:18026727 | involved in, IBA
- RAD51 (recombinase): acts upstream of or within, IEA | involved in, IBA

Genes annotated directly: involved in, IBA (7):
- MSH2 (mismatch repair ATPase)
- RAD59 (Rad59p)
- RAD57 (putative DNA-dependent ATPase)
- DLH1 (recombinase)
- RAD1 (ssDNA endodeoxyribonuclease)
- MSH3 (mismatch repair protein)
- RAD10 (Rad10p)

Further genes annotated to more specific terms (3):
- RAD50 (MRX complex DNA-binding subunit)
- POL1 (DNA-directed DNA polymerase alpha catalytic subunit)
- YBL053 (Ybl053p)

GO term: mitotic recombination
The exchange, reciprocal or nonreciprocal, of genetic material between one DNA molecule and a homologous DNA region that occurs during mitotic cell cycles.
Identifier: GO:0006312
Parent terms: is a DNA recombination
Child terms with annotated genes: telomere maintenance via recombination (1); gene conversion at mating-type locus (8)
